Organism: Mus musculus
Source: miEAA, NPInter mature

microRNAs (20):
mmu-miR-129-2-3p, mmu-miR-1962, mmu-miR-202-5p, mmu-miR-29b-3p, mmu-miR-29c-3p, mmu-miR-331-3p, mmu-miR-339-5p, mmu-miR-344d-3p, mmu-miR-34b-5p, mmu-miR-34c-5p, mmu-miR-431-5p, mmu-miR-449a-5p, mmu-miR-449b, mmu-miR-449c-5p, mmu-miR-485-5p, mmu-miR-497a-5p, mmu-miR-5624-3p, mmu-miR-6540-5p, mmu-miR-744-5p, mmu-miR-92b-3p

microRNA set: NONMMUG004077
